# rhabdoid tumor predisposition syndrome 1

Organism: Danio rerio
Source: Alliance of Genome Resources disease annotations
Evidence codes: IEA electronic annotation

A rhabdoid tumor predisposition syndrome that has material basis in heterozygous germline mutation in the SMARCB1 gene on chromosome 22q11.

Associated genes (2):
- smarcb1a (SWI/SNF related BAF chromatin remodeling complex subunit B1a): implicated via orthology, IEA based on SMARCB1 (Hsa)
- smarcb1b (SWI/SNF related BAF chromatin remodeling complex subunit B1b): implicated via orthology, IEA based on SMARCB1 (Hsa)

Identifier: DOID:0070618
Synonyms: Brain Tumor, Posterior Fossa, of Infancy, Familial; RTPS1
Parent terms: is a rhabdoid tumor predisposition syndrome
